# syndromic X-linked intellectual disability

Organism: Homo sapiens
Source: DISEASES (Jensen lab), knowledge channel; confidence from 1 to 5

A syndromic intellectual disability characterized by an X-linked inheritance pattern.

Genes annotated directly: confidence 5, MedlinePlus (8):
- AFF2 (ALF transcription elongation factor 2)
- ARX (aristaless related homeobox)
- MECP2 (methyl-CpG binding protein 2)
- PHF8 (PHD finger protein 8)
- PQBP1 (polyglutamine binding protein 1)
- PRPS1 (phosphoribosyl pyrophosphate synthetase 1)
- SLC9A6 (solute carrier family 9 member A6)
- SMS (spermine synthase)

Further genes annotated to more specific terms (1):
- FGD1 (FYVE, RhoGEF and PH domain containing 1)

Identifier: DOID:0060309
Synonyms: syndromic X-linked mental retardation
Parent terms: is a syndromic intellectual disability; is a X-Linked Intellectual Developmental Disorders
Child terms with annotated genes: Arts syndrome (1); Renpenning syndrome (1); syndromic X-linked intellectual disability Lubs type (1); syndromic X-linked intellectual disability Snyder type (1); syndromic X-linked intellectual disability Siderius type (1); Christianson syndrome (1); X-linked intellectual disability-psychosis-macroorchidism syndrome (1); X-linked intellectual developmental disorder 109 (1); Partington syndrome (1); X-linked Aarskog syndrome (1)
